Organism: Sus scrofa
Source: miEAA, miRBase Seed family mature

microRNAs (1):
- ssc-miR-551a

microRNA set: CGACCCA
